Organism: Homo sapiens
Source: miEAA, miRWalk Pathways mature

microRNAs (184):
hsa-miR-107, hsa-miR-141-3p, hsa-miR-320a-3p, hsa-miR-196a-5p, hsa-miR-184, hsa-miR-186-5p, hsa-miR-30a-5p, hsa-miR-34a-5p, hsa-miR-182-5p, hsa-miR-9-5p, hsa-miR-361-5p, hsa-miR-33a-5p, hsa-miR-302d-3p, hsa-miR-224-5p, hsa-let-7e-5p, hsa-miR-15a-5p, hsa-miR-17-5p, hsa-miR-505-5p, hsa-miR-342-3p, hsa-miR-203a-3p, hsa-miR-644a, hsa-miR-769-5p, hsa-miR-223-3p, hsa-miR-122-5p, hsa-miR-29b-3p,
hsa-miR-374b-5p, hsa-miR-10b-5p, hsa-miR-221-3p, hsa-miR-302c-3p, hsa-miR-744-5p, hsa-miR-320c, hsa-miR-302a-3p, hsa-miR-106b-5p, hsa-miR-1229-3p, hsa-miR-3176, hsa-let-7b-5p, hsa-miR-200c-3p, hsa-miR-1303, hsa-miR-146b-5p, hsa-miR-181b-5p, hsa-miR-494-3p, hsa-let-7a-5p, hsa-miR-484, hsa-miR-15b-5p, hsa-miR-34b-5p, hsa-miR-92a-3p, hsa-miR-137-3p, hsa-miR-222-3p, hsa-miR-423-5p, hsa-miR-302b-3p,
hsa-miR-7-5p, hsa-miR-326, hsa-miR-30e-3p, hsa-miR-23a-3p, hsa-miR-652-3p, hsa-miR-128-3p, hsa-miR-132-3p, hsa-miR-99a-5p, hsa-miR-941, hsa-miR-615-3p, hsa-miR-142-3p, hsa-miR-19a-3p, hsa-miR-144-3p, hsa-miR-483-3p, hsa-miR-103a-3p, hsa-miR-1296-5p, hsa-miR-1226-3p, hsa-miR-766-3p, hsa-miR-148b-3p, hsa-miR-106b-3p, hsa-miR-192-5p, hsa-miR-331-3p, hsa-miR-324-5p, hsa-miR-519a-3p, hsa-miR-26a-5p,
hsa-miR-1180-3p, hsa-miR-106a-5p, hsa-miR-423-3p, hsa-miR-145-5p, hsa-miR-124-3p, hsa-miR-335-5p, hsa-mir-31, hsa-miR-214-3p, hsa-miR-18a-5p, hsa-miR-195-5p, hsa-miR-98-5p, hsa-miR-296-3p, hsa-miR-93-3p, hsa-miR-24-3p, hsa-miR-10a-5p, hsa-miR-217-5p, hsa-miR-449b-5p, hsa-miR-548b-3p, hsa-miR-19b-3p, hsa-miR-25-3p, hsa-miR-96-5p, hsa-miR-181a-5p, hsa-miR-625-5p, hsa-miR-205-5p, hsa-miR-708-5p,
hsa-miR-24-2-5p, hsa-miR-155-5p, hsa-miR-337-3p, hsa-miR-340-3p, hsa-miR-148a-3p, hsa-miR-197-3p, hsa-miR-125a-5p, hsa-miR-143-3p, hsa-miR-99b-5p, hsa-miR-93-5p, hsa-miR-449a, hsa-miR-218-5p, hsa-miR-608, hsa-miR-125b-5p, hsa-let-7c-5p, hsa-miR-769-3p, hsa-miR-378a-5p, hsa-miR-330-3p, hsa-miR-18a-3p, hsa-miR-30e-5p, hsa-miR-193b-3p, hsa-miR-130b-3p, hsa-miR-935, hsa-miR-31-3p, hsa-miR-216a-5p,
hsa-miR-92b-3p, hsa-miR-29c-3p, hsa-miR-877-3p, hsa-miR-22-3p, hsa-miR-622, hsa-miR-340-5p, hsa-mir-106a, hsa-miR-133a-3p, hsa-miR-339-5p, hsa-miR-451a, hsa-miR-940, hsa-miR-1295a, hsa-miR-30d-5p, hsa-miR-21-5p, hsa-miR-425-5p, hsa-miR-31-5p, hsa-miR-532-3p, hsa-miR-760, hsa-miR-378a-3p, hsa-miR-421, hsa-mir-106b, hsa-miR-149-3p, hsa-miR-101-3p, hsa-miR-100-5p, hsa-miR-455-3p,
hsa-miR-216b-5p, hsa-miR-183-5p, hsa-miR-346, hsa-miR-3200-3p, hsa-miR-181c-5p, hsa-miR-877-5p, hsa-miR-1-3p, hsa-miR-185-5p, hsa-miR-375-3p, hsa-miR-149-5p, hsa-miR-126-3p, hsa-miR-1227-3p, hsa-miR-519d-3p, hsa-miR-34b-3p, hsa-miR-17-3p, hsa-miR-200a-3p, hsa-miR-324-3p, hsa-miR-212-3p, hsa-miR-20a-5p, hsa-miR-181d-5p, hsa-miR-34c-5p, hsa-miR-27b-3p, hsa-let-7g-5p, hsa-miR-23b-3p, hsa-miR-26b-5p,
hsa-miR-215-5p, hsa-miR-16-5p, hsa-miR-29a-3p, hsa-miR-505-3p, hsa-miR-99b-3p, hsa-miR-1307-3p, hsa-miR-595, hsa-miR-519c-3p, hsa-miR-320b

microRNA set: hsa04530 Tight junction
